Organism: Homo sapiens
Source: Harmonizome dataset GO Molecular Function Annotations 2023
Set type: molecular function
Association: gene-molecular function associations from curated gene annotations
Measurement: association by literature curation

Genes (12):
- MFSD2A (MFSD2 lysolipid transporter A, lysophospholipid)
- SLC17A1 (solute carrier family 17 member 1)
- SLC17A3 (solute carrier family 17 member 3)
- SLC17A4 (solute carrier family 17 member 4)
- SLC17A6 (solute carrier family 17 member 6)
- SLC17A7 (solute carrier family 17 member 7)
- SLC17A8 (solute carrier family 17 member 8)
- SLC20A1 (solute carrier family 20 member 1)
- SLC20A2 (solute carrier family 20 member 2)
- SLC34A1 (solute carrier family 34 member 1)
- SLC34A2 (solute carrier family 34 member 2)
- SLC34A3 (solute carrier family 34 member 3)

Gene set: sodium:phosphate symporter activity
Catalysis of the transfer of a solute or solutes from one side of a membrane to the other according to the reaction: Na+(out) + phosphate(out) = Na+(in) + phosphate(in). (Gene Ontology, GO_0005436)
Link: http://amigo.geneontology.org/amigo/term/GO:0005436
